# PMC8092411-pnas.2018229118.st11.xlsx-GCN2iB No Cfz-Table 11 Deregulated Transcripts After GCN2 Inhibition GCN2iB 1 µM 48H In RPMI-8226 Cells Measured By RNA-seq EIF2AK4

Organism: Homo sapiens
Source: Enrichr library Rummagene kinases
Set type: gene sets mined from supplementary tables of open-access papers
Resource: https://rummagene.com/

Genes (84):
- ADM (adrenomedullin)
- CD72 (CD72 molecule)
- QPCT (glutaminyl-peptide cyclotransferase)
- GPR179 (G protein-coupled receptor 179)
- LRATD2 (LRAT domain containing 2)
- TVP23C (trans-golgi network vesicle protein 23 homolog C)
- MYB (MYB proto-oncogene, transcription factor)
- TVP23B (trans-golgi network vesicle protein 23 homolog B)
- EGR2 (early growth response 2)
- ATG9B (autophagy related 9B)
- UHRF1 (ubiquitin like with PHD and ring finger domains 1)
- BEST1 (bestrophin 1)
- PLAU (plasminogen activator, urokinase)
- CLTRN (collectrin, amino acid transport regulator)
- PDE2A (phosphodiesterase 2A)
- PIWIL2 (piwi like RNA-mediated gene silencing 2)
- CDKN1A (cyclin dependent kinase inhibitor 1A)
- INHBE (inhibin subunit beta E)
- ITGA11 (integrin subunit alpha 11)
- FOSB (FosB proto-oncogene, AP-1 transcription factor subunit)
- EFR3B (EFR3 homolog B)
- CHAC1 (ChaC glutathione specific gamma-glutamylcyclotransferase 1)
- NLRP4 (NLR family pyrin domain containing 4)
- PARPBP (PARP1 binding protein)
- TRIB3 (tribbles pseudokinase 3)
- RGS16 (regulator of G protein signaling 16)
- TVP23C-CDRT4 (TVP23C-CDRT4 readthrough)
- MUC21 (mucin 21, cell surface associated)
- FOS (Fos proto-oncogene, AP-1 transcription factor subunit)
- RGS1 (regulator of G protein signaling 1)
- NCAPH (non-SMC condensin I complex subunit H)
- ABCB1 (ATP binding cassette subfamily B member 1)
- PDSS1 (decaprenyl diphosphate synthase subunit 1)
- DUSP1 (dual specificity phosphatase 1)
- BAIAP3 (BAI1 associated protein 3)
- CHEK1 (checkpoint kinase 1)
- HES2 (hes family bHLH transcription factor 2)
- ATF3 (activating transcription factor 3)
- ARRDC4 (arrestin domain containing 4)
- SLC24A4 (solute carrier family 24 member 4)
- CD177 (CD177 molecule)
- TROAP (trophinin associated protein)
- ARG2 (arginase 2)
- EGR1 (early growth response 1)
- C1QTNF12 (C1q and TNF related 12)
- THSD4 (thrombospondin type 1 domain containing 4)
- PLB1 (phospholipase B1)
- MT1X (metallothionein 1X)
- TRPM8 (transient receptor potential cation channel subfamily M member 8)
- RAB39B (RAB39B, member RAS oncogene family)
- SLC7A11 (solute carrier family 7 member 11)
- ANK3 (ankyrin 3)
- JPT1 (Jupiter microtubule associated homolog 1)
- GAB2 (GRB2 associated binding protein 2)
- BBC3 (BCL2 binding component 3)
- PCSK5 (proprotein convertase subtilisin/kexin type 5)
- IER3 (immediate early response 3)
- GCNT3 (glucosaminyl (N-acetyl) transferase 3, mucin type)
- ACOT7 (acyl-CoA thioesterase 7)
- HOXB9 (homeobox B9)
- TNNT3 (troponin T3, fast skeletal type)
- MTSS2 (MTSS I-BAR domain containing 2)
- SESN2 (sestrin 2)
- ZWINT (ZW10 interacting kinetochore protein)
- HKDC1 (hexokinase domain containing 1)
- CCDC34 (coiled-coil domain containing 34)
- CHAC2 (ChaC glutathione specific gamma-glutamylcyclotransferase 2)
- MYH2 (myosin heavy chain 2)
- NUPR1 (nuclear protein 1, transcriptional regulator)
- SLFN5 (schlafen family member 5)
- PRG2 (proteoglycan 2, pro eosinophil major basic protein)
- SNTB1 (syntrophin beta 1)
- HMCN1 (hemicentin 1)
- MT2A (metallothionein 2A)
- DDIT3 (DNA damage inducible transcript 3)
- INHBC (inhibin subunit beta C)
- LTF (lactotransferrin)
- SACK1F (scaffolding CK1 anchoring protein F)
- GAB4 (GRB2 associated binding protein family member 4)
- CDC25A (cell division cycle 25A)
- AMZ1 (archaelysin family metallopeptidase 1)
- FTH1 (ferritin heavy chain 1)
- ARL13B (ARF like GTPase 13B)
- GTSE1 (G2 and S-phase expressed 1)

Study: PMC8092411
